Organism: Homo sapiens
Source: miEAA, miRBase Seed family mature

microRNAs (1):
hsa-miR-490-3p

microRNA set: AACCUGG
